mmu-miR-320-5p
Mus musculus, DIANA-TarBase v9

Targets supported by HITS-CLIP (4):
- Calm3 (calmodulin 3)
- H1f3 (H1.3 linker histone, cluster member)
- Rab12 (RAB12, member RAS oncogene family)
- Raly (hnRNP-associated with lethal yellow)
